Gene list: PMC10928192__F3
Species: Homo sapiens
Database: Harmonizome dataset PFOCR Pathway Figure Associations 2024
Description: Interplay between TNF/TNFR1 complex I and complex II signalling pathways (Pathway Figure Optical Character Recognition, )
Study: PMC10928192
Link: https://pfocr.wikipathways.org/figures/PMC10928192__F3.html
Set type: pathway
Association: protein-pathway associations extracted from figures in published literature
Measurement: association by literature curation

Genes (10):
CYLD, FADD, MLKL, RIPK1, RIPK3, TAB2, TAB3, TNF, TRADD, TRAF2
